Adrb2
Mus musculus, miEAA, NPInter mature

microRNAs (43):
- mmu-miR-200b-3p
- mmu-miR-201-5p
- mmu-miR-384-3p
- mmu-miR-302a-3p
- mmu-miR-497a-5p
- mmu-miR-30c-2-3p
- mmu-miR-503-3p
- mmu-miR-16-1-3p
- mmu-miR-107-3p
- mmu-miR-6419
- mmu-miR-1906
- mmu-miR-98-5p
- mmu-miR-761
- mmu-miR-218-2-3p
- mmu-miR-30d-5p
- mmu-miR-195b
- mmu-miR-15a-3p
- mmu-miR-15b-3p
- mmu-miR-6342
- mmu-miR-202-3p
- mmu-miR-30b-3p
- mmu-miR-710
- mmu-miR-1894-3p
- mmu-miR-1905
- mmu-miR-103-3p
- mmu-miR-876-3p
- mmu-miR-429-3p
- mmu-miR-338-3p
- mmu-miR-674-3p
- mmu-miR-30a-3p
- mmu-miR-214-3p
- mmu-miR-30e-3p
- mmu-miR-1933-3p
- mmu-miR-6353
- mmu-miR-1907
- mmu-miR-151-3p
- mmu-miR-1839-3p
- mmu-miR-200c-3p
- mmu-miR-1961
- mmu-miR-470-3p
- mmu-miR-322-3p
- mmu-miR-125b-2-3p
- mmu-miR-195a-5p
